Relations of Homo sapiens IGHV3OR16-8 in curated interaction databases, through Pathway Commons

IGHV3OR16-8 interacts with PARP1 (BioGRID) [PMID 35013556].